Organism: Homo sapiens
Source: Orphanet rare diseases and associated genes

Associated genes (1):
- TSFM (Ts translation elongation factor, mitochondrial): disease-causing germline mutation(s) (loss of function), PMID:17033963

Disease: Fatal mitochondrial disease due to combined oxidative phosphorylation defect type 3
Combined oxidative phosphorylation deficiency type 3 is an extremely rare clinically heterogenous disorder described in about 5 patients to date. Clinical signs included hypotonia, lactic acidosis, and hepatic insufficiency, with progressive encephalomyopathy or hypertrophic cardiomyopathy.
Identifier: ORPHA:168566
Parent terms: is a Mitochondrial disorder due to a defect in mitochondrial protein synthesis; is a Neurometabolic disease; is a Rare syndromic intellectual disability without multiple congenital anomalies/dysmorphic syndrome
